Organism: Mus musculus
Source: Gene Ontology annotations
Aspect: biological process
Evidence codes: IBA biological aspect of ancestor; IEA electronic annotation; IMP mutant phenotype; ISO sequence orthology; ISS sequence or structural similarity

Genes annotated directly (9):
- Cox18 (cytochrome c oxidase assembly protein 18): involved in, ISS; ISO
- mt-Co3 (cytochrome c oxidase III, mitochondrial): involved in, ISS; IEA; ISO
- Cox6b2 (cytochrome c oxidase subunit 6B2): acts upstream of or within, IMP (occurs in trophoblast cell) PMID:36250984
- Coa7 (cytochrome c oxidase assembly factor 7): involved in, IBA; ISO
- Sco2 (SCO2 cytochrome c oxidase assembly protein): acts upstream of or within, IMP PMID:19837698 | involved in, IEA
- Slc25a46 (solute carrier family 25, member 46): acts upstream of or within, ISO
- Sco1 (SCO1 cytochrome c oxidase assembly protein): involved in, IEA
- Coa6 (cytochrome c oxidase assembly factor 6): involved in, IEA; ISS; IBA; ISO
- Cox10 (heme A:farnesyltransferase cytochrome c oxidase assembly factor 10): involved in, IEA; ISO

Further genes annotated to more specific terms (25):
Cox19 Bcs1l Coa4 Fastkd3 Uqcc5 Timm21 Cox16 Cox11 Coa3 Pet100 Pnkd Surf1 Cox17 Tmem223 Taco1 Cox20 Smim20 Stmp1 Uqcc6 Cmc1 Coa8 Pet117 Cox14 Cep89 Coa5

GO term: respiratory chain complex IV assembly
The aggregation, arrangement and bonding together of a set of components to form respiratory chain complex IV (also known as cytochrome c oxidase), the terminal member of the respiratory chain of the mitochondrion and some aerobic bacteria. Cytochrome c oxidases are multi-subunit enzymes containing from 13 subunits in the mammalian mitochondrial form to 3-4 subunits in the bacterial forms.
Identifier: GO:0008535
Synonyms: cytochrome c oxidase complex assembly
Parent terms: is a cytochrome complex assembly
Child terms with annotated genes: mitochondrial respiratory chain complex IV assembly (30)
